Organism: Mus musculus
Source: UniBind robust binding sites (part 3 of 3)
Method: ChIP-seq peaks with a well-placed motif match, within 1000 bases of a transcription start site; from most of the collection's experiments

Genes with a site, most supported first, continued:
Cdkn2a, Cdkn2b, Gm12608, ENSMUSG00000098669, Dmrta1, Elavl2, ENSMUSG00000095856, Mysm1, ENSMUSG00000086251, Jun, ENSMUSG00000085835, ENSMUSG00000084939, Cyp2j13, Nfia, 0610025J13Rik, Patj, Usp1, Atg4c, Foxd3, Alg6, Cachd1, Jak1, Dnajc6, Leprot, Slc35d1,
Dab1, Prkaa2, Plpp3, Gm37253, Ttc22, Acot11, Gm12746, Cdcp2, Gm12802, Tmem59, Tceanc2, Lrrc42, Ift25, Dio1, ENSMUSG00000082279, Ndc1, Gm12899, Lrp8, Lrp8os3, Lrp8os2, Scp2, Zyg11b, Gpx7, ENSMUSG00000083783, Cc2d1b,
Gm12743, Zfyve9, Txndc12, Btf3l4, Kti12, Rab3b, Osbpl9, Eps15, Cdkn2c, Faf1, Elavl4, Bend5, Spata6, Gm28864, Gm12830, Foxd2, Foxd2os, Cmpk1, Atpaf1, Mob3c, Faah, Nsun4, Lrrc41, Uqcrh, Rad54l,
Lurap1, Mast2, Ipp, Gpbp1l1, Nasp, Hpdl, Zswim5, Btbd19, Tmem53, Armh1, Atp6v0b, Artn, St3gal3, Kdm4a, Ptprf, Med8, Szt2, Elovl1, Cdc20, 2610528J11Rik, Tmem125, ENSMUSG00000086683, Svbp, Cldn19, Ppcs,
Zmynd12, Foxj3, Guca2a, Guca2b, Edn2, Foxo6, Foxo6os, Ctps1, Cited4, Nfyc, Zfp69, Smap2, Rlf, Gm12890, Mycl, Trit1, Ppie, Gm55994, Bmp8a, ENSMUSG00000087307, Akirin1, Rragc, Gm12905, ENSMUSG00000084757, Mtf1,
Dnali1, Snip1, Csf3r, Stk40, Eva1b, Thrap3, Map7d1, Adprs, Ago3, Ago1, Ago4, Sfpq, Gjb3, Zfp362, Trim62, Tmem54, Yars1, S100pbp, Nhsl3, ENSMUSG00000087575, Sync, Rbbp4, Zbtb8os, Zbtb8a, Tssk3,
Fam229a, Marcksl1, Hdac1, Txlna, Tmem39b, Khdrbs1, Ptp4a2, Pef1, Hcrtr1, Tinagl1, Serinc2, Zcchc17, Snrnp40, Sdc3, Srsf4, Tmem200b, Gm12992, Epb41, ENSMUSG00000084869, Trnau1ap, Rcc1, Phactr4, Med18, Ppp1r8, Fam76a,
Ahdc1, Map3k6, Sytl1, Nudc, Nr0b2, Rps6ka1, Zfp593, Gm30191, Pdik1l, Slc30a2, Pafah2, Stmn1, ENSMUSG00000092812, Mtfr1l, Mir6403, Man1c1, Ldlrap1, Maco1, Tmem50a, Rsrp1, Syf2, Rcan3, Nipal3, Il22ra1, Pnrc2,
Lypla2, Pithd1, ENSMUSG00000059291, Id3, E2f2, Tcea3, ENSMUSG00000066178, Luzp1, Zbtb40, Cdc42, Hspg2, Usp48, Rap1gap, Rap1gapos, Ece1, Mul1, Pla2g2c, Ubxn10, Pla2g5, Tmco4, Htr6, Capzb, Akr7a5, Slc66a1, Mrto4,
Emc1, Iffo2, ENSMUSG00000094359, 4933427I22Rik, Rcc2, Padi2, Necap2, ENSMUSG00000103366, Epha2, Clcnkb, Zbtb17, ENSMUSG00000048406, Tmem82, Slc25a34, Dnajc16, Casp9, Fhad1, Tmem51, Tmem51os1, Gm13062, Kazn, Gm37624, ENSMUSG00000028590, Dhrs3, Vps13d,
Tnfrsf1b, Smarca5-ps, 2510039O18Rik, Mthfr, Clcn6, Agtrap, Mad2l2, Fbxo6, Srm, ENSMUSG00000086606, Pgd, Ube4b, Ctnnbip1, Slc25a33, Gm13065, Spsb1, H6pd, Eno1, Errfi1, 1700045H11Rik, Park7, Thap3, Klhl21, Gm9768, Zbtb48,
Espn, Hes2, Acot7, Gpr153, Icmt, A430005L14Rik, Dffb, Cep104, Smim1, Trp73, Wrap73, Arhgef16, Ttc34, Hes5, Gm20421, Pank4, Pex10, Rer1, Morn1, Prkcz, Nadk, Slc35e2, Tmem240, 1500002C15Rik, Ccnl2,
Dvl1, Ints11, Cptp, C1qtnf12, Agrn, Plekhn1, Noc2l, Cdk6, Fam133b, Gm43017, Krit1, Ankib1, Wdr46-ps, Cyp51, Fzd1, Steap2, Steap1, Zfp804b, Adam22, Dbf4, Slc25a40, Rundc3b, Abcb1a, Crot, ENSMUSG00000099209,
Gm37153, Tmem243, Elapor2, Gm15734, Rsbn1l, A630072M18Rik, Ptpn12, Gsap, Fam185a, Ccdc146, Napepld, Pmpcb, Psmc2, Dnajc2, Kmt2e, ENSMUSG00000088359, Gm43566, ENSMUSG00000105987, Nup42, Kcnh2, ENSMUSG00000086769, Cdk5, Slc4a2, Tmub1, ENSMUSG00000105858,
Agap3, Abcf2, ENSMUSG00000089475, Rheb, Prkag2, 1700096K18Rik, Gm43141, Dpp6, Paxip1, Cnpy1, Rbm33, 9530036O11Rik, Il6, Drc1, Otof, ENSMUSG00000087258, Tmem214, Gm43808, Agbl5, Ost4, Khk, Cgref1, Slc30a3, Eif2b4, Snx17,
Zfp513, Nrbp1, Gm9970, Krtcap3, Fndc4, Rbks, Babam2, Fosl2, Yes1, ENSMUSG00000107277, Gm43852, Pisd, Prr14l, Ywhah, Ctbp1, Maea, ENSMUSG00000097271, Slbp, ENSMUSG00000106834, Tmem129, Tacc3, Fgfr3, Fam193a, Sh3bp2, Nop14,
Grk4, Rgs12, Mir3097, Hgfac, Dok7, Plk-ps1, Gm43860, Acox3, Sh3tc1, Afap1, H2af-ps1, Sorcs2, Gm40318, Mrfap1, Ppp2r2cos, Gm42506, Zbtb49, Lyar, Slc2a9, Rab28, Cpeb2, Gm7854, Gm43020, Gm43184, Gm43183,
Prom1, ENSMUSG00000072962, D5Ertd615e, Qdpr, Lap3, Lcorl, Slit2, Kcnip4, Adgra3, Gm42460, 8030423F21Rik, Pi4k2b, Zcchc4, ENSMUSG00000077316, Gm10441, Tbc1d19, Stim2, Gm17977, Gm43394, Gm22559, Klf3, ENSMUSG00000097640, ENSMUSG00000106205, Fam114a1, Mir574,
Rfc1, Smim14, Gm43552, ENSMUSG00000107195, Ube2k, Pds5a, N4bp2, ENSMUSG00000106978, 9130230L23Rik, Rbm47, Gm26725, Slc30a9, Kctd8, ENSMUSG00000093129, Gm43139, Gabra2, Atp10d, Nfxl1, Zar1, Slain2, Gm42571, Fryl, Ociad2, Spata18, Gm43415,
Snora26, Dancr, Gm43416, ENSMUSG00000106735, Rasl11b, Lnx1, Chic2, Kit, Srd5a3, Gm43658, Clock, Gm7467, Cep135, Cracd, ENSMUSG00000103529, Srp72, Hopx, ENSMUSG00000087541, Rest, Polr2b, Noa1, Gm43594, Uba6, Ythdc1, Rufy3,
Grsf1, Mob1b, Gm9958, Ankrd17, Btc, Parm1, Rchy1, Thap6, G3bp2, ENSMUSG00000088949, Sdad1, ENSMUSG00000060183, Nup54, Scarb2, Stbd1, Sowahb, 2010109A12Rik, Ccni, Ccng2, Cnot6l, Mrpl1, Bmp2k, Gm9484, Paqr3, Gm2861,
ENSMUSG00000067161, Gm33969, Gm42759, Gm8041, ENSMUSG00000045238, Bmp3, Gm35394, Gm35172, Vamp9, Hnrnpd, Gm17092, Hnrnpdl, Tmem150c, Sec31a, Lin54, Coq2, Mrps18c, Helq, Gm43511, Cds1, Wdfy3, ENSMUSG00000106492, Ptpn13, Slc10a6, 1700016H13Rik,
Aff1, Klhl8, Pkd2, Lrrc8b, Lrrc8c, Lrrc8d, Gm26872, ENSMUSG00000099061, Gm29464, Zfp644, Gm28039, Cdc7, Btbd8, Gfi1, ENSMUSG00000090030, Rpl5, Dipk1a, Ccdc18, Tmed5, Dr1, Tmem175, Gak, Dgkq, Idua, Fgfrl1,
Gtpbp6, Zfp605, Chfr, Pgam5, Fbrsl1, Gm42596, Ep400, Gm15559, Pus1, Gm43676, Pitpnb, ENSMUSG00000099219, Gm27680, Gm42488, Tpst2, Sez6l, 2900026A02Rik, ENSMUSG00000106191, Gm43353, Mir7229, 1700069L16Rik, Tmem119, Coro1c, Gm42797, Ssh1,
Ung, Acacb, Kctd10, Ube3b, ENSMUSG00000086302, Fam222a, Gltp, Tchp, Mir7028, Ankrd13a, 4930515G01Rik, ENSMUSG00000107256, 2210016L21Rik, ENSMUSG00000086054, Hnf1aos2, Srsf9, Triap1, Gatc, ENSMUSG00000107353, ENSMUSG00000094377, ENSMUSG00000096243, ENSMUSG00000081282, Pxn, Rplp0, Rab35,
1110006O24Rik, Bicdl1, Cit, Gm13839, Gm13838, Hspb8, Srrm4, Suds3, ENSMUSG00000086047, Taok3, Wsb2, Rfc5, ENSMUSG00000086075, Nos1, Fbxo21, ENSMUSG00000088085, Gm9754, Rbm19, ENSMUSG00000080412, Drc10, Tpcn1, Hectd4, Tmem116, Erp29, Mapkapk5,
Adam1a, Gm42878, Acad12, Acad10, Brap, Pheta1, ENSMUSG00000104719, Cux2, Ppp1cc, Hvcn1, Tctn1, Vps29, Rad9b, Fam216a, Gpn3, Atp2a2, P2rx4, Camkk2, Gm43684, Anapc5, Gm43412, AI480526, 4932422M17Rik, Setd1b, Bcl7a,
ENSMUSG00000087336, Mlxip, Gm15747, Diablo, Clip1, Gm43797, Gm42651, Hcar1, Denr, Ccdc62, Hip1r, Mir7032, Abcb9, Ogfod2, ENSMUSG00000085433, Pitpnm2, Snrnp35, Ccdc92, Zfp664, Ncor2, Gm32585, ENSMUSG00000104932, Ubc, Gm10382, Dhx37,
Gm43752, Glt1d1, Fzd10os, Fzd10, Rimbp2, Ran, Sfswap, ENSMUSG00000104873, Nupr2, Gusb, Crcp, Asl, Tpst1, Rabgef1, Auts2, Gm43483, Castor2, Gm15627, Gtf2ird2, Gtf2i, Mir7228, Eln, ENSMUSG00000107318, Tmem270, ENSMUSG00000107322,
Gm50473, Wbscr25, Gm43372, Mlxipl, Bcl7b, ENSMUSG00000106913, Pom121, Hip1, Ccl26, Styxl1, Mdh2, Hspb1, Orai2, Prkrip1, Sh2b2, Gm38082, Cldn15, Srrt, Pop7, 9130604C24Rik, Gnb2, Mospd3, Lrch4, Nyap1, Ppp1r35,
Mepce, Zkscan1, Trappc14, 6330418K02Rik, Gpc2, Stag3, Gm43720, Zfp68, Gm42815, A430033K04Rik, Pdgfa, 6330403L08Rik, Sun1, Cox19, Cyp2w1, Gpr146, Uncx, Micall2, Mafk, Tmem184a, Snx8, Eif3b, Lfng, Gm43703, Sdk1,
Foxk1, Ap5z1, ENSMUSG00000104978, Wipi2, Tnrc18, ENSMUSG00000097559, Rnf216, Zfp12, Grid2ip, Kdelr2, Gm20635, Cyth3, Ccz1, ENSMUSG00000093856, Bhlha15, Bri3, Trrap, Smurf1, Arpc1b, Pdap1, Bud31, Cdk8, Usp12, ENSMUSG00000104845, Gtf3a,
Lnx2, Polr1d, Cdx2, Pan3, Pomp, Gm43553, Gm15411, Medag, Gm43150, Tex26, ENSMUSG00000107164, Wdr95, Gm15997, Hsph1, Brca2, N4bp2l1, Stard13, Rfc3, Hepacam2, Gng11, Casd1, Ppp1r9a, Pon3, Dync1i1, Slc25a13,
C1galt1, Mios, Umad1, Tmem106b, Tmem168, Samtor, Tes, Gm15473, Met, Capza2, ENSMUSG00000106871, Wasl, Pot1a, Arf5, Tspan33, Smo, Strip2, Mir96, Mir183, Ube2h, 1700095J07Rik, Copg2, ENSMUSG00000085321, Lncpint, Gm14532,
Slc35b4, Akr1b1, Akr1b8, Akr1b10, Cald1, Agbl3, Wdr91, Cnot4, Nup205, Mtpn, Ptn, ENSMUSG00000107035, Trim24, D630045J12Rik, Zc3hav1l, Ubn2, Fmc1, Klrg2, Tbxas1, Hipk2, Parp12, 4930599N23Rik, Slc37a3, Mkrn1, Gm10244,
Dennd2a, Braf, Mrps33, ENSMUSG00000106827, Tmem178b, Agk, Dennd11, Ssbp1, Sval1, Fam131b, Zyx, Gm44284, Nobox, Cntnap2, Ezh2, Zfp398, Zfp282, Zfp783, Gm6443, Gm16630, Zfp467, Zfp862-ps, Repin1, Gm44965, Gimap9,
ENSMUSG00000107574, Tmem176a, Tmem176b, Ccdc126, ENSMUSG00000108071, Pals2, Gsdme, Cycs, 5430402O13Rik, Spmip4, Gm44402, Mir148a, Cbx3, Skap2, Gm44077, Hoxa1, Hotairm1, ENSMUSG00000098537, ENSMUSG00000085696, Hoxa4, Hoxa7, Mir196b, ENSMUSG00000086427, Hibadh, Gm24355,
Gm16499, Chn2, Prr15, 9130019P16Rik, Scrn1, Plekha8, Mturn, Gm28402, Znrf2, Nod1, Gars1, Mindy4, 6430584L05Rik, Adcyap1r1, Neurod6, Pde1c, Lsm5, Avl9, Nt5c3, Vmn1r4, Herc6, Gm25726, Abcg2, Herc3, BB365896,
Gm45060, Tigd2, Gprin3, Snca, Ccser1, ENSMUSG00000097924, Smarcad1, Prdm5, ENSMUSG00000085689, Gng12, ENSMUSG00000053442, Gadd45a, E230016M11Rik, Igkc, Krcc1, Mir8112, Rmnd5a, Gm44186, Rnf103, Chmp3, ENSMUSG00000107406, Kdm3a, ENSMUSG00000108496, St3gal5, Atoh8,
Usp39, 0610030E20Rik, Gm45051, Vamp8, Mat2a, Particl, Kcmf1, Tmsb10, Dnah6, ENSMUSG00000107440, Suclg1, Tacr1, Pole4, Hk2, Aup1, Htra2, Mrpl53, ENSMUSG00000087578, Wbp1, Gm44287, Rtkn, B230319C09Rik, Stambp, Paip2b, Zfp638,
Cyp26b1, Exoc6b, Spr, Sfxn5, Rab11fip5, Fbxo41, Gm43588, 4930553P18Rik, Timcc, Pcyox1, ENSMUSG00000101655, Pcbp1, 1600020E01Rik, Mxd1, Snrnp27, Gm44418, Rab43, Cnbp, ENSMUSG00000107798, Hmces, Gm26636, ENSMUSG00000108227, Sec61a1, Gm44430, Mgll,
ENSMUSG00000097730, Gm43999, Gm43937, Podxl2, Gm44178, Gm1965, Chchd6, Zxdc, Klf15, Slc41a3, Nup210, Hdac11, Xpc, Lsm3, Gm45217, Slc6a6, ENSMUSG00000087317, Nr2c2, Rbsn, Adamts9, Kbtbd8, ENSMUSG00000085413, Suclg2, Eogt, Gm44065,
Uba3, Arl6ip5, Frmd4b, Foxp1, ENSMUSG00000088699, Gm20696, Eif4e3, Prok2, Gm26748, ENSMUSG00000107558, Pdzrn3, Cntn6, Crbn, Lrrn1, Sumf1, ENSMUSG00000098674, Bhlhe40, 0610040F04Rik, Arl8b, Gm4605, Gm44193, Cav3, Mtmr14, Brpf1, Gm43935,
Creld1, Prrt3, Vhl, Tatdn2, Atp2b2, Atg7, Vgll4, Tamm41, Pparg, Tsen2, Raf1, ENSMUSG00000107994, Cand2, Rpl32, Snora7a, Mbd4, Ift122, Tmcc1, ENSMUSG00000092625, Marchf8, Gm44957, Depp1, Rassf4, Zfp637, Hnrnpf,
ENSMUSG00000042087, Zfp9, Cacna1c, Dcp1b, Cacna2d4, Lrtm2, Adipor2, Wnt5b, Erc1, Rad52, ENSMUSG00000097831, Wnk1, B4galnt3, Kdm5a, Tmem121b, Hdhd5, Bid, Mical3, Phc1, Aicda, Gm5112, Necap1, Pex5, Mir200c, Mir141,
Gm15884, Gm29008, Ptpn6, Spsb2, ENSMUSG00000055818, Mlf2, Cops7a, Zfp384, Tuba3a, Ltbr, Scnn1a, ENSMUSG00000101191, Ntf3, Rad51ap1, Ferry3, Tigar, 9330179D12Rik, Cracr2a, Tspan11, Tspan9, Gm44056, Tead4, Foxm1, Rhno1, Itfg2,
Gm44420, ENSMUSG00000030363, Clec2h, 2310001H17Rik, Gabarapl1, ENSMUSG00000097675, Magohb, Gm44958, Etv6, Mansc1, Borcs5, Cdkn1b, Lockd, Emp1, H2aj, ENSMUSG00000105415, ENSMUSG00000107734, Ptpro, Gm44258, Eps8, Pde3a, ENSMUSG00000100707, Slco1a4, 5330439B14Rik, Cmas,
C2cd5, Gm31108, Etnk1, 4930579D09Rik, Sox5, Gm43910, Kras, Gm15706, Rassf8, ENSMUSG00000085658, Gm43909, Fgfr1op2, Ints13, Stk38l, Ppfibp1, Rep15, Klhl42, Pthlh, Ccdc91, ENSMUSG00000072660, ENSMUSG00000063171, Tmtc1, Ipo8, 2610017A05Rik, Sinhcaf,
ENSMUSG00000085355, Dennd5b, Resf1, Myadm, Tsen34, Mboat7, Leng8, D030047H15Rik, Cdc42ep5, Hspbp1, Gm24537, Kmt5c, Il11, Tmem238, Ssc5d, Zfp524, Fiz1, Gm44973, Zfp865, Zfp784, Epn1, Zfp787, Gm45069, ENSMUSG00000098900, ENSMUSG00000110105,
Clcn4, Mir5620, Zscan18, Rnf225, Zfp324, Zfp446, Trim28, Ube2m, Nop53, ENSMUSG00000093249, ENSMUSG00000109984, Bicra, Kptn, Meis3, Ccdc9, Zc3h4, Arhgap35, Ap2s1, Calm3, Pnma8b, Pnma8a, Ppp5c, Hif3a, Psg16, Nova2,
Irf2bp1, Sympk, Foxa3, Dmwd, Dmpk, Opa3, Gm25134, Vasp, Rtn2, Fosb, Gm44698, Polr1g, Klc3, Mark4, Bloc1s3, Gemin7, Zfp296, Clasrp, Tomm40, Nectin2, Gm16184, Pvr, ENSMUSG00000090075, Zfp112, Zfp61,
Smg9, Cadm4, Zfp428, Phldb3, Rps19, Arhgef1, Zfp574, Dedd2, ENSMUSG00000108523, Erf, Cic, Prr19, Cnfn, Bckdha, Exosc5, Egln2, Snrpa, Actmap, Itpkc, ENSMUSG00000084974, Numbl, Ltbp4, Prx, ENSMUSG00000087371, Pld3,
2310022A10Rik, Map3k10, Zfp850, Psmc4, Fcgbp, Dyrk1b, Eid2b, Plekhg2, Gm44710, Gmfg, Samd4b, Pak4, Lgals7, Actn4, Gm26604, Fam98c, ENSMUSG00000099098, Spred3, Kcnk6, Spint2, Ppp1r14a, Dpf1, Sipa1l3, Zfp790, Zfp568,
Capns1, Gm50483, Nfkbid, Arhgap33, Hspb6, Proser3, Mir9769, Lin37, Etv2, Rbm42, Haus5, Gm21982, Tmem147, Tmem147os, Ffar2, Gm29439, Usf2, Gm17077, ENSMUSG00000097750, Lgi4, Hpn, Gramd1a, Wtip, Uba2, Pdcd2l,
Lsm14a, ENSMUSG00000086184, ENSMUSG00000108732, Kctd15, Chst8, Cebpa, Gm45091, ENSMUSG00000097509, Ccne1, Zfp619, Gm33989, A230077H06Rik, AW146154, Gm20449, Zfp715, Ctu1, ENSMUSG00000108783, Klk1b7-ps, Klk1, Aspdh, Josd2, Emc10, Garin5a, Spib, Pold1,
Gm18256, Atf5, ENSMUSG00000074141, Nup62, Tbc1d17, Pnkp, Ptov1, Ap2a1, Irf3, Rcn3, Gm45669, Tead2, Ppfia3, Mtag2, Snrnp70, Ntf5, Bax, Bcat2, Fut1, Fut2, Dbp, Sack1e, ENSMUSG00000003271, Cyth2, Gm45444,
Grin2d, Kdelr1, Odad1, Nomo1, Kcnj11, Gm45486, Otog, Tph1, Gtf2h1, Hps5, Gm5331, Ldha, Uevld, ENSMUSG00000109637, Misfadt, Misfa, Spty2d1, Gm32031, Tmem86a, Gm45474, Gm2788, ENSMUSG00000109203, Nav2, Ano5, Slc17a6,
Gm29296, Fancf, Tubgcp5, Ube3a, Mir344, Mir344g, A330076H08Rik, Gm44718, Gm27252, ENSMUSG00000108620, Mir211, Mtmr10, Gm45212, Nsmce3, Tjp1, 1810008I18Rik, Gm45213, Chsy1, Gm23042, Aldh1a3, Gm44753, Asb7, Lins1, Adamts17, Lysmd4,
1700112J16Rik, Mef2a, Igf1r, Pgpep1l, Arrdc4, Gm34664, ENSMUSG00000108821, ENSMUSG00000108778, Rgma, A730056A06Rik, Gm44645, Gm44686, Fam174b, ENSMUSG00000091890, Gm44835, Klhl25, Det1, ENSMUSG00000108791, Aen, Abhd2, Gm45168, Ticrr, Pex11a, Wdr93, Ap3s2,
ENSMUSG00000097699, Arpin, Gm44951, Gm21057, Idh2, Cib1, Gdpgp1, Ttll13, Gm15544, Iqgap1, Pde8a, Rps17, Whamm, Ramac, Efl1, Saxo2, Mex3b, ENSMUSG00000109383, ENSMUSG00000108861, Gm44724, Tmc3, ENSMUSG00000109290, Tlnrd1, Abhd17c, ENSMUSG00000097016,
Fah, Zfand6, 2610206C17Rik, Ctsc, Tmem135, Gm44995, Fzd4, Prss23, Me3, ENSMUSG00000092071, Eed, Picalm, 2310010J17Rik, Tmem126b, Ccdc90b, Pcf11, Gm26862, Nars2, C230038L03Rik, Gab2, Usp35, Kctd21, Rsf1, Clns1a, Rsf1os2,
Pak1, Capn5, ENSMUSG00000097749, Lrrc32, Thap12, ENSMUSG00000086477, Gm44934, Uvrag, Gm45185, Map6, Gm26705, Arrb1, Gm15635, Rnf169, Pold3, Ucp2, Plekhb1, Gm44953, Relt, Arhgef17, P2ry2, Fchsd2, Atg16l2, Stard10, ENSMUSG00000110195,
ENSMUSG00000110301, Art2a, Inppl1, Lamtor1, Tomt, Pgap2, Nup98, Rhog, Stim1, Trim68, Gm45527, Fhip1b, Gm45885, Smpd1, Apbb1, Rrp8, Ilk, Gm44773, Rpl27a, Snora3, Dennd2b, Akip1, Nrip3, Tmem41b, Ipo7,
Snora23, Zfp143, ENSMUSG00000073867, Sbf2, Ampd3, Zbed5-ps, Galnt18, Parva, Tead1, Bmal1, Btbd10, Far1, Rras2, Cyp2r1, Plekha7, Pik3c2a, ENSMUSG00000108461, Xylt1, Rps15a, Smg1, 4930583K01Rik, Itpripl2, Coq7, Gde1, Knop1,
Iqck, Gprc5b, Lyrm1, Dcun1d3, Ldaf1, ENSMUSG00000109445, Uqcrc2, Gm45112, Mosmo, ENSMUSG00000097343, Otoa, ENSMUSG00000053081, Usp31, Scnn1g, Gga2, Ubfd1, Ears2, Ndufab1, Prkcb, Gm44749, Tnrc6a, Slc5a11, Arhgap17, Zkscan2, Kdm8,
Katnip, Gtf3c1, Xpo6, Sbk1, Spns1, Rabep2, Atxn2l, Eif3c, Gm25579, Nupr1, Coro1a, Mapk3, Gdpd3, Ppp4c, Tlcd3b, Aldoa, Gm57854, Ino80e, Hirip3, Tmem219, Maz, Mylpf, Tbc1d10b, Zfp553, Dctpp1,
Srcap, 1700008J07Rik, Bcl7c, Mir762, Gm45204, Stx4a, Zfp668, Prss8, Pycard, Gm45205, Rusf1, Gm45121, Inpp5f, Gm43580, Gm4259, Tacc2, Plekha1, ENSMUSG00000086108, Htra1, Acadsb, Ikzf5, Cpxm2, Gm15677, Gm44891, Oat,
Gm16764, Fam53b, Abraxas2, Fgfr2, Ctbp2, Dhx32, Fank1, D7Ertd443e, Dock1, ENSMUSG00000109598, Ptpre, Ebf3, Ppp2r2d, Mapk1ip1, Stk32c, Inpp5a, Zfp511, Tubgcp2, Scgb1c1, C330022C24Rik, Bet1l, Ric8a, Gm45785, Cox8b, Ifitm2,
Gm45717, Pkp3, Ano9, Rnh1, Hras, Lrrc56, Cdhr5, Sct, Tmem80, Deaf1, Eps8l2, Pnpla2, Tspan4, Polr2l, Ap2a2, Brsk2, Mob2, Krtap5-22, Krtap5-3, Krtap5-20, Ifitm10, Mrpl23, Gm38321, Nap1l4, Gm44929,
LTO1, Bc1, Camsap3, Stxbp2, Trappc5, Gm45231, Evi5l, Lrrc8e, Map2k7, Gm49320, Ccl25, Elavl1, Gm45117, ENSMUSG00000109515, Efnb2, ENSMUSG00000040467, Gm44515, Lig4, Abhd13, Myo16, Gm32540, Irs2, ENSMUSG00000084783, Naxd, Ankrd10,
Mir7238, Spaca7b, Arhgef7, ENSMUSG00000047935, Tubgcp3, 4931415C17Rik, Atp11a, Gm15347, F7, Cul4a, Pcid2, Tfdp1, Gas6, Cdc16, Upf3a, Coprs, Fbxo25, Kbtbd11, Gm37844, Mcph1, Gm16725, Agpat5, Defb13, Atp7b, Alg11,
Ckap2, Thsd1, Slc25a15, 1810012K16Rik, Vdac3, Polb, Kat6a, Ank1, Golga7, Gm45412, ENSMUSG00000053979, ENSMUSG00000109237, Adam9, Tm2d2, Plekha2, ENSMUSG00000110148, Nsd3, Plpp5, Lsm1, Bag4, Rnf170, Hook3, Gm45692, Thap1, ENSMUSG00000110351,
2310008N11Rik, Zfp703, Erlin2, Rab11fip1, Eif4ebp1, Gm45490, Nrg1, Wrn, Purg, Gtf2e2, ENSMUSG00000049476, Dctn6, Leprotl1, Tnks, ENSMUSG00000054247, Ppp1r3b, Gm45469, Gm45301, Eri1, Cldn23, Trmt9b, Vps37a, Cnot7, Mtmr7, Mtus1,
Asah1, Frg1, Fat1, ENSMUSG00000110409, ENSMUSG00000097491, Cfap97, Cenpu, Casp3, Primpol, Gm45479, Enpp6, Stox2, Rwdd4a, Trappc11, Ing2, ENSMUSG00000074357, Cdkn2aip, Wwc2, Dctd, Spcs3, Asb5, Gm45262, ENSMUSG00000109697, Sap30, Hmgb2,
Galnt7, ENSMUSG00000110289, Gm45633, Galntl6, Hpf1, Palld, Ddx60, Gm45418, Gm45345, Tma16, Tktl2, Gm39185, Nat3, Gm22018, Psd3, Sh2d4a, Atp6v1b2, Slc18a1, Lzts1, Gm25661, ENSMUSG00000110434, Zfp964, Zfp869, Atp13a1, Zfp866,
Pbx4, Ndufa13, Tssk6, Yjefn3, Gatad2a, Sugp1, Mau2, Hapln4, ENSMUSG00000079033, Armc6, Sugp2, Homer3, Crtc1, Klhl26, ENSMUSG00000110052, Crlf1, Rex1bd, Kxd1, Ell, Isyna1, Ssbp4, Gm45546, Pgpep1, Lsm4, Rab3a,
Mast3, Arrdc2, Ccdc124, Map1s, Myo9b, Haus8, Ocel1, Nr2f6, Pgls, Niban3, Jak3, B3gnt3, Tpm4, Klf2, Cherp, Slc35e1, ENSMUSG00000097000, Med26, Tmem38a, Smim7, Nwd1, Sin3b, Hmox1, Nr3c2, ENSMUSG00000074235,
Prmt9, Slc10a7, Rbmxl1, Lsm6, Zfp827, Mmaa, ENSMUSG00000097174, Smad1, Smarca5, Inpp4b, Elmod2, ENSMUSG00000110580, Gm45823, Gipc1, Pkn1, Ddx39a, Adgre5, 1700067K01Rik, Misp3, Mir1199, Palm3, Il27ra, Dcaf15, Brme1, Cc2d1a,
Mri1, Ier2, Calr, ENSMUSG00000087685, Syce2, Best2, Tnpo2, Or7c19, 4921524J17Rik, 1700051O22Rik, Itfg1, Phkb, Lonp2, Siah1a, ENSMUSG00000074178, Gm10637, Heatr3, ENSMUSG00000055968, Mir7071, Tent4b, Cyld, Tox3, Chd9, Gm6658, Aktip,
ENSMUSG00000110304, Crnde, Amfr, Gm45873, Herpud1, Gm15890, Pllp, Polr2c, Adgrg1, Gm31036, Mmp15, Cnot1, 4930513N10Rik, Got2, ENSMUSG00000110623, A330008L17Rik, Gm8748, Gm29682, Tk2, Cklf, Gm45711, Cmtm1, Dync1li2, ENSMUSG00000110630, Terb1,
Nae1, Ca7, Pdp2, Cbfb, Phaf1, B3gnt9, Hsf4, E2f4, Elmo3, Slc9a5, Zdhhc1, Ripor1, ENSMUSG00000080021, Gfod2, Cenpt, Thap11, Nfatc3, Slc7a6, Cdh1, Tango6, Sntb2, Pdf, Terf2, Mir7075, Cyb5b,
Nfat5, Wwp2, Marveld3, Chst4, Cmtr2, Pdpr, ENSMUSG00000084808, Glg1, Fa2h, Zfp1, Cfdp1, Tmem231, Adat1, ENSMUSG00000089344, Mon1b, 4933408N05Rik, Maf, Cdyl2, Cmip, Mir7078, Plcg2, Hsd17b2, Mlycd, Mbtps1, Dnaaf1,
Hsdl1, ENSMUSG00000110453, Atp2c2, Klhl36, Zdhhc7, A130014A01Rik, 6430548M08Rik, Gse1, Mir7687, Cox4i1, Emc8, Gm27021, ENSMUSG00000088416, Irf8, Map1lc3b, Klhdc4, Slc7a5, ENSMUSG00000074052, Mvd, Snai3, Rnf166, Ctu2, Gm10612, ENSMUSG00000110523, Gm45894,
ENSMUSG00000065915, Ankrd11, Chmp1a, Spata33, Spata2l, ENSMUSG00000097637, Vps9d1, Zfp276, Spire2, Afg3l1, Ccsap, Abcb10, Pgbd5, Capn9, 2310022B05Rik, Arv1, Ttc13, Fam89a, Egln1, Tsnax, Disc1, Sipa1l2, Ntpcr, Kcnk1, Tarbp1,
Gm45805, ENSMUSG00000110498, Gm31718, Gm26397, Tomm20, Gm45746, Gm10717, Dcun1d5, Dync2h1, Birc2, Birc3, ENSMUSG00000111061, Cep57, Fam76b, Gm47564, Endod1, Amotl1, Fut4, Smco4, Gm5119, Slc36a4, Zfp846, Fbxl12, Ubl5, Gm53025,
Eif3g, Dnmt1, Fdx2, Gm49373, Raver1, ENSMUSG00000086016, ENSMUSG00000111497, Pde4a, ENSMUSG00000097439, Keap1, Cdkn2d, Slc44a2, Ilf3, ENSMUSG00000110915, Qtrt1, Gm16853, Dnm2, Tmed1, Spc24, Kank2, Angptl8, Dock6, Rab3d, Plppr2, Epor,
Elof1, Acp5, Zfp809, Zfp810, Rp9, Dpy19l1, Gm47772, Septin7, Gm30313, Gm48858, Ntm, Zbtb44, ENSMUSG00000111673, St14, Prdm10, 4930517E14Rik, Nfrkb, Tmem45b, Barx2, Ets1, Gm47785, Tirap, Ddx25, Ei24, Slc37a2,
Gm48081, Robo3, Siae, Spa17, Tbrg1, Or10d3, Zfp202, ENSMUSG00000087047, Gramd1b, ENSMUSG00000097205, Hspa8, Gm48565, Mir100hg, Mir125b-1, Gm28119, ENSMUSG00000111726, Sorl1, Sc5d, Tbcel, ENSMUSG00000093745, Grik4, Arhgef12, Pou2f3, D630033O11Rik, Gm47475,
A030010E16Rik, Nectin1, Gm30373, ENSMUSG00000111283, Thy1, Gm20444, Mcam, ENSMUSG00000097617, Nlrx1, Abcg4, C2cd2l, Hmbs, Hyou1, ENSMUSG00000111088, Slc37a4, Mir7085, Cenatac, Gm47204, Bcl9l, Gm47205, Ddx6, Tmem25, Gm48702, Ube4a, Fxyd6,
ENSMUSG00000096202, Sidt2, A830035O19Rik, Pafah1b2, 4930448E22Rik, ENSMUSG00000110864, ENSMUSG00000094893, ENSMUSG00000111669, Cadm1, Htr3a, Tmprss5, Pts, Gm47077, Dlat, Dixdc1, Cryab, Hspb2, Ppp2r1b, Sik2, 2010007H06Rik, Pou2af3, Pou2af2, Zc3h12c, Exph5, 4930550C14Rik,
Npat, Atm, Acat1, Cul5, Gm16124, Rab39a, Gm16380, Gm48346, Sh2d7, ENSMUSG00000087801, Skic8, Ireb2, Psma4, AY074887, Gm47886, Gm47887, Scaper, Gm7435, Rcn2, Pstpip1, Tspan3, ENSMUSG00000076281, Hmg20a, Peak1, Gm26868,
Sin3a, Commd4, Prmt2ip, Csk, Edc3, Clk3, Arid3b, Stra6, Islr, Islr2, 1600029O15Rik, Insyn1, Adpgk, Arih1, Pkm, Myo9a, Senp8, Gm20275, Uaca, ENSMUSG00000111147, ENSMUSG00000111169, Gm34105, Gm34424, Fem1b, Gm10653,
Pias1, Skor1, Map2k5, 2300009A05Rik, Gm16759, Aagab, Iqch, Smad3, Smad6, Dis3l, Dennd4a, Hacd3, Dpp8, Gm47350, Igdcc4, Parp16, Plekho2, Oaz2, Herc1, Fbxl22, Aph1b, Rab8b, Tpm1, M5C1000I18Rik, C2cd4b,
Gm28195, Rora, Ice2, Anxa2, Bnip2, Gm28731, ENSMUSG00000111043, Myo1e, Rnf111, Mindy2, Gm10642, Adam10, ENSMUSG00000111631, Myzap, Tcf12, Zfp280d, Gm27253, Nedd4, Prtg, ENSMUSG00000096559, Ccpg1, Pierce2, Gm27211, Atosa, Myo5c,
ENSMUSG00000111348, Gm5366, Mapk6, 4933433G15Rik, Tmod2, Gm37871, Sack1b, Fbxo9, Cilk1, Eef1a1, Slc17a5, ENSMUSG00000111336, ENSMUSG00000111492, Cdc50a, 4930429F24Rik, Senp6, Myo6, Htr1b, Irak1bp1, Phip, Sh3bgrl2, Gm39384, Tent5a, Ibtk, ENSMUSG00000103715,
Tpbg, ENSMUSG00000056031, Gm16202, Dop1a, Rwdd2a, Pgm3, Tbx18, Snx14, Gm37477, ENSMUSG00000109896, Gm29139, Plscr4, Dipk2a, Slc9a9, Pcolce2, Gm16127, Pls1, Atr, 1700065D16Rik, Tfdp2, Gm37195, Atp1b3, ENSMUSG00000056418, Rnf7, ENSMUSG00000101615,
Rasa2, Zbtb38, Pxylp1, Spsb4, Slc25a36, Gm25607, Nmnat3, Gm1123, Cep70, Gm38327, Gm28267, Il20rb, Pccb, Msl2, ENSMUSG00000101001, ENSMUSG00000100807, ENSMUSG00000057710, Mir7243, Ky, Cep63, Anapc13, Amotl2, Rab6b, Cdv3, 5830418P13Rik,
Gm47328, Uba5, Acad11, Nudt16, Atp2c1, Gm29208, Alas1, Gm33564, Poc1a, Pcbp4, Gm28959, Gpr62, Parp3, Rrp9, Tex264, Rad54l2, Manf, ENSMUSG00000090207, 6430571L13Rik, Tmem115, Zmynd10, Tusc2, Gm38150, ENSMUSG00000102324, Slc38a3,
Sema3f, Mst1r, Actl11, Camkv, Gm37974, Inka1, Ip6k1, 4930535L15Rik, Gmppb, Apeh, 4930447F24Rik, Dag1, Usp4, Usp19, Qrich1, ENSMUSG00000092915, Mir191, Wdr6, Prkar2a, Ip6k2, Celsr3, Gm37714, ENSMUSG00000103785, Slc26a6, Ccdc51,
Tma7, Smarcc1, Gm42775, Scap, Ptpn23, Setd2, Nbeal2, Als2cl, Tmie, Lrrfip2, Mlh1, Epm2aip1, Glb1, Tmppe, Cnot10, Cmtm7, Gpd1l, Osbpl10, Tgfbr2, Gm31410, Azi2, Cmc1, Gm17399, Golga4, Ctdspl,
Gm2415, Plcd1, Acaa1b, Acaa1a, Acvr2b, Scn5a, Csrnp1, ENSMUSG00000111639, Myrip, Eif1b, D830035M03Rik, 5830454E08Rik, ENSMUSG00000110730, Gm34425, Trak1, ENSMUSG00000110751, Gm47092, Vipr1, Lyzl4, Sec22c, Nktr, Zbtb47, ENSMUSG00000097820, ENSMUSG00000092042, Pomgnt2,
ENSMUSG00000111873, Snrk, Gm47121, Gm26797, Abhd5, ENSMUSG00000097322, Zfp660, Exosc7, Zdhhc3, Cdcp1, Lars2, Ccr9, Slc6a20a, Gm17200, Lztfl1, Ppp2r3d, Shroom4, Flicr, Ppp1r3f, Plp2, Tfe3, Pim2, B630019K06Rik, Mid1ip1, Bcor,
Atp6ap2, ENSMUSG00000077858, Ddx3x, Cask, Kdm6a, Slc9a7, Jade3, Ndufb11, Rbm10, Cdk16, Mir5617, Elk1, Klhl13, Gm14523, Wdr44, Dock11, Il13ra1, Lonrf3, Akap17b, Slc25a43, Gm14549, Gm14541, C1galt1c1, Thoc2, Xpnpep2,
Utp14a, Bcorl1, Elf4, Or1aa2, Stk26, Mbnl3, Phf6, Hprt1, Mospd1, Zfp449, Brs3, Atp11c, Fmr1, ENSMUSG00000098736, Tmem185a, Mtmr1, Cd99l2, Vma21, Prrg3, Gabre, Zfp185, F8a, Pnck, Bcap31, Abcd1,
Pdzd4, Avpr2, Hcfc1, Mecp2, Flna, ENSMUSG00000081375, Gdi1, Plxna3, G6pdx, F8, Fundc2, Vbp1, Pls3, Tbl1x, Prkx, Prrg1, Tab3, Pola1, Pdk3, Zfx, Klhl15, Fam90a1b, Apoo, Maged1, Arhgef9,
Amer1, Eda2r, Efnb1, Pja1, Eda, Dlg3, Snx12, Zmym3, Cited1, Gm14858, Phka1, Nexmif, 5330434G04Rik, Fgf16, Atp7a, Pgk1, Taf9b, Fndc3c1, Tbx22, Hmgn5, Zfp711, Pof1b, Dach2, Diaph2, Pcdh19,
Sytl4, Cstf2, ENSMUSG00000102207, Zmat1, Bex1, BC065397, Esx1, Rnf128, ENSMUSG00000084645, Morc4, Tsc22d3, Mid2, Psmd10, Atg4a, Kcne5, Acsl4, Tmem164, Pak3, Dcx, Fam120c, A230072E10Rik, Hsd17b10, Iqsec2, Kdm5c, Shroom2,
Usp51, Sat1, Acot9, Mbtps2, Rps6ka3, Eif1ax, Map7d2, Pdha1, Reps2, ENSMUSG00000088709, Rbbp7, Syap1, ENSMUSG00000064428, Ap1s2, Zrsr2, Vegfd, Gpm6b, Tceanc, Msl3, Arhgap6

Transcription factor: Atoh1 (atonal bHLH transcription factor 1)
